Organism: Homo sapiens
Source: Enrichr library DisGeNET
Set type: genes associated with a disease
Resource: https://www.disgenet.org

Genes (28):
- COL4A5 (collagen type IV alpha 5 chain)
- COL4A4 (collagen type IV alpha 4 chain)
- ACE (angiotensin I converting enzyme)
- TG (thyroglobulin)
- CFH (complement factor H)
- ZNF185 (zinc finger protein 185 with LIM domain)
- DDR1 (discoidin domain receptor tyrosine kinase 1)
- CHP1 (calcineurin like EF-hand protein 1)
- COL4A3 (collagen type IV alpha 3 chain)
- CFHR5 (complement factor H related 5)
- REN (renin)
- COL4A6 (collagen type IV alpha 6 chain)
- RHOV (ras homolog family member V)
- MARCOL (MARCO like)
- PIEZO1 (piezo type mechanosensitive ion channel component 1 (Er blood group))
- MMP3 (matrix metallopeptidase 3)
- CYP24A1 (cytochrome P450 family 24 subfamily A member 1)
- PAX3 (paired box 3)
- SOSTDC1 (sclerostin domain containing 1)
- MIB1 (MIB E3 ubiquitin protein ligase 1)
- MMP9 (matrix metallopeptidase 9)
- B3GAT1 (beta-1,3-glucuronyltransferase 1)
- VHL (von Hippel-Lindau tumor suppressor)
- SLC2A10 (solute carrier family 2 member 10)
- MYH9 (myosin heavy chain 9)
- ZEB1 (zinc finger E-box binding homeobox 1)
- MKI67 (marker of proliferation Ki-67)
- MITF (melanocyte inducing transcription factor)

Set: Alport Syndrome
